Disease: Hypokalemic Periodic Paralysis, Type 1
Species: Homo sapiens
Database: Rat Genome Database disease ontology annotations
Identifier: DOID:9004296
Synonyms: HOKPP1; hypokalemic periodic paralysis 1
Parent terms: is a hypokalemic periodic paralysis
Evidence codes: IAGP association of genotype and phenotype

Genes annotated directly (4):
- CACNA1S (calcium voltage-gated channel subunit alpha1 S): IAGP from ClinVar; IAGP from ClinVar PMID:10074484; IAGP from ClinVar PMID:10590402; 22 more | susceptibility, IAGP from OMIM
- CLCN1 (chloride voltage-gated channel 1): IAGP from ClinVar
- SCN4A (sodium voltage-gated channel alpha subunit 4): IAGP from ClinVar PMID:10534266; IAGP from ClinVar PMID:10944223; IAGP from ClinVar PMID:12562902; 6 more
- SLC25A26 (solute carrier family 25 member 26): IAGP from ClinVar PMID:25741868
